# establishment of protein localization to mitochondrion (GO:0072655)

Organism: Danio rerio
Source: FishEnrichr library GO Biological Process 2018
Set type: genes annotated to a Gene Ontology biological process

Genes (21):
timm23b, dnlz, hspd1, gdap1l1, tomm40l, tomm20b, timm17b, timm44, si:dkey-118j18, grpel1, dnajc15, dnajc19, grpel2, romo1, pam16, timm23a, gdap1, chchd4a, timm17a, timm50, tomm40
